white sponge nevus
Homo sapiens, Rat Genome Database disease ontology annotations

A skin disease characterized by a defect in the normal process of keratinization of the mucosa.

Identifier: DOID:0050448
Synonyms: hereditary mucosal leukokeratoses; hereditary mucosal leukokeratosis; white sponge nevus of Cannon
Parent terms: is a Genetic Skin Diseases
Child terms with annotated genes: white sponge nevus 1 (1); white sponge nevus 2 (1)
Evidence codes: EXP inferred from experiment; ISS sequence or structural similarity

Genes annotated directly (2):
- KRT4 (keratin 4): EXP from CTD; ISS from MouseDO
- KRT13 (keratin 13): EXP from CTD; ISS from MouseDO
